Organism: Mus musculus
Source: Enrichr library MGI Mammalian Phenotype Level 3
Set type: genes associated with a phenotype

Genes (111):
Hps1 crsp Lmna Krt1 Edaradd Rag1 GSFWT Krt4 Barx2 Rab27a Ikbkg Crm RGSC713 CAL7 gdn Slc45a2 SKC15 RGSC372 Rad9a SKC39 Apc Hprt1 Polh Fgfr2 UWL
SKC43 RGSC803 Bloc1s3 Mcoln3 Spta1 Rab38 Dock7 Snai2 Rac1 Ank1 Pax3 RGSC526 Kitl Itgb1 RGSC755 Ttc7 Bswt RGSC736 CHTL GSFSCO7 RGSC398 Dsg4 RGSC662 RGSC444 M2.10.5DJBA
Lyst Tfap2a RGSC767 RGSC269 Hps6 RGSC510 RGSC990 Mc1r Rps20 RGSC183 RGSC207 Traf6 Spag9 Nf1 RGSC525 Cbl RU2L RGSC715 RGSC63 Hps5 RGSC150 RGSC1520 Kit Myo5a DSK6
ge Recql4 RGSC320 Adamts20 Acd Oca2 Dst Hps4 Mrs2 Rps19 RGSC515 Ednrb Ccl2 DSK8 Tyr Slc24a5 Egfr Krt2 Mitf Ascl1 Zfp141 Gna11 RGSC45 RGSC194 RGSC394
Ptpn6 TMGC21 Dfp2 RGSC1091 Gnaq Foxn1 LGT Ap3b1 Brca1 wn M2.8.6DJBA

Gene set: MP0002095 abnormal skin pigmentation
